Gene list: Increased Fasting Circulating Glucose Level (MP:0013279)
Species: Mus musculus
Database: Enrichr library KOMP2 Mouse Phenotypes 2022
Set type: genes associated with a phenotype
Resource: https://www.mousephenotype.org/

Genes (218):
Pcgf1, Pitx3, Pate4, Kcnn4, Slc25a46, Xkr5, Asb7, Trip13, Rspo4, Gck, Spryd4, Nek2, Ppp6c, Shisal1, Daam2, Cep126, Nxn, Col18a1, Abhd12b, Ube2w, Slc44a4, Agl, Ccdc120, Iqsec3, Grik3,
Stk33, Aspa, Btbd9, Stx19, Rad1, Cdkn1b, Cenpe, Nrcam, Ap4e1, Mlx, Cdc34, Dnase1l2, Kctd7, Dhx30, Bcl11b, Zfp36, Myh10, Pskh1, Cst6, Bach1, Cdk5rap3, Stk38, Mettl6, Fam186b, Hspb3,
Hipk3, Efna5, Clcnkb, Cxcr1, Dnajc30, Mettl18, Aifm3, Coq6, Stx16, Ccdc51, Gbp2, Nagk, Rilpl2, Zdhhc2, Bbs5, Cd33, Trim37, Bscl2, Dnajb7, Rxfp4, Tmprss6, Cul4a, Syce1, Kntc1, Ppp2r2b,
Gngt2, Mocs2, Duox2, Ash1l, Nol8, Mbd6, Ppp2r1b, Zgpat, Ppp1r14a, Lyst, Pparg, Ccnd2, Cacna2d1, Plcz1, Spag4, Pudp, Gdpd2, Adora2b, Ap3s1, Abtb1, Nrsn1, Loxl1, Sebox, Igsf11, Lonrf2,
Emc4, Cdc20, Fshr, Ing5, Fbf1, Cinp, Chrdl1, Laptm4a, Sack1d, Letmd1, Cox7c, Tspan18, Angptl3, Cyp17a1, Glp1r, Ltbp2, Fbxl15, Fbxo11, Rilpl1, Pdpr, Cyb561a3, Siva1, Cand1, Dbn1, Tg,
Upf3b, Dynlrb2, Snca, Dlgap2, Pfkfb2, Slc39a4, Fndc4, Trim39, Phf5a, Agpat4, Adgrf5, Ylpm1, Prkab1, Nudt13, Vwa8, Farp1, Lcp1, Tmem240, Pla2g2e, Sox30, Tns3, Kcnh3, Evl, Exosc3, Uri1,
Btg2, Gimap6, Gigyf2, Ogn, Nrde2, Ankib1, Cldnd2, Rab11fip1, Cfb, Sptssb, Tnks, Marchf6, Mrpl22, Crx, Eif4g2, Med11, Ptch2, Gad2, C1qtnf5, Suv39h2, Cidec, Faah, Nae1, Gpnmb, Herc1,
Pdp1, Rnf216, Dtnbp1, Trappc9, Mcu, Macrod2, Duoxa2, Lbp, Pycr2, Arel1, Atp2a2, Gfpt2, Dnajc5g, Insig1, Slc30a2, Sdhb, Marchf3, Cyp4b1, Far2, Slc2a2, Rin3, Ipo11, Knstrn, Mrap2, Vkorc1l1,
Washc4, Abca7, Tmprss2, Cep57l1, Abcd3, Mgme1, Atf2, Mtnr1b, Atg4b, Ercc5, Cpe, Adora2a, Stag3, Sfxn1, Dnaja4, Pip4k2c, Pcsk5, Hspb6
